# HOECHST 33258

Organism: Homo sapiens
Source: Probes & Drugs

Targets (6):
- ALDH1A1 (aldehyde dehydrogenase 1 family member A1): biochemical pActivity 5.15
- HPGD (15-hydroxyprostaglandin dehydrogenase): biochemical pActivity 5.5
- HSD17B10 (hydroxysteroid 17-beta dehydrogenase 10): biochemical pActivity 5.5
- SMN1 (survival of motor neuron 1, telomeric): biochemical pActivity 5.35
- TOP1 (DNA topoisomerase I): biochemical pActivity 4.58
- TOP2A (DNA topoisomerase II alpha): biochemical pActivity 4.53
